Structure: T4c neuron
Species: Drosophila melanogaster
Database: Alliance of Genome Resources curated wild-type expression
Description: T4 neuron with its lobula plate arbor in layer 3 (Fischbach and Dittrich, 1989). It responds to motion in an upwards direction (Henning et al., 2022).
Identifier: FBbt:00003734
Synonyms: T neuron T4c; T4c
Parent terms: is a T4 neuron

Genes expressed here (1):
- grn (grain): (adult stage, in situ reporter) PMID:32238425
